Gene list: MP_SYNOSTOSIS
Species: Mus musculus
Database: MSigDB 2026.2.Mm, Mammalian Phenotype Ontology
Description: osseous union of two bones that are not normally connected
Exact source: MP:0000566

Members (9):
- Cyp51 (cytochrome P450, family 51)
- Fgfr3 (fibroblast growth factor receptor 3)
- Gli3 (GLI-Kruppel family member GLI3)
- Fgf9 (fibroblast growth factor 9)
- Lmx1a (LIM homeobox transcription factor 1 alpha)
- Irf6 (interferon regulatory factor 6)
- Smoc1 (SPARC related modular calcium binding 1)
- Gas1 (growth arrest specific 1)
- Mdga2 (MAM domain containing glycosylphosphatidylinositol anchor 2)
